Relations of Homo sapiens AGRN in curated interaction databases, through Pathway Commons

AGRN interacts with ABITRAM (BioGRID) [PMID 29872149]; ACAP2 (BioGRID) [PMID 29872149]; ACLY (BioGRID) [PMID 29872149]; ACTA1 (BioGRID) [PMID 29872149]; ACTN1 (BioGRID) [PMID 29872149]; ACTN2 (BioGRID) [PMID 29872149]; ACTN4 (BioGRID) [PMID 29872149]; ADAM17 (BioGRID) [PMID 29872149]; AGR2 (BioGRID) [PMID 29872149]; AIF1L (BioGRID) [PMID 29872149]; AKAP11 (BioGRID) [PMID 29872149]; ALDOC (BioGRID) [PMID 29872149]; AMFR (BioGRID) [PMID 29872149]; ANK3 (BioGRID) [PMID 29872149]; AP2A2 (BioGRID) [PMID 29872149]; APOE (BioGRID) [PMID 29872149]; ARHGDIA (BioGRID) [PMID 29872149]; ARL6IP4 (BioGRID) [PMID 29872149]; ARMCX5 (BioGRID) [PMID 29872149]; ASAP2 (BioGRID) [PMID 29872149]; ASPH (BioGRID) [PMID 29872149]; ATN1 (IntAct/BioGRID) [PMID 16713569]; ATXN7 (IntAct/BioGRID) [PMID 21078624]; B4GAT1 (BioGRID) [PMID 29872149]; BGN (BioGRID) [PMID 29872149].
AGRN interacts with BOLL (IntAct/BioGRID) [PMID 32296183]; BRF1 (BioGRID) [PMID 29872149]; C1QTNF7 (BioGRID) [PMID 33961781]; C1orf54 (BioGRID) [PMID 33961781]; C3 (BioGRID) [PMID 29872149]; CACNA1A (IntAct/BioGRID) [PMID 21078624]; CAMKV (IntAct/BioGRID) [PMID 28514442, 33961781]; CANX (BioGRID) [PMID 29872149]; CBLN4 (BioGRID) [PMID 33961781]; CCL3 (BioGRID) [PMID 33961781]; CCL3L1 (BioGRID) [PMID 33961781]; CCL3L3 (BioGRID) [PMID 33961781]; CCL4 (BioGRID) [PMID 33961781]; CCL4L1 (BioGRID) [PMID 33961781]; CCL4L2 (BioGRID) [PMID 33961781]; CDC37 (BioGRID) [PMID 29872149]; CFC1 (BioGRID) [PMID 33961781]; CHCHD4 (BioGRID) [PMID 29872149]; CKB (BioGRID) [PMID 29872149]; CKMT2 (BioGRID) [PMID 29872149]; CLCF1 (BioGRID) [PMID 29872149]; CLTC (BioGRID) [PMID 29872149]; COL4A2 (BioGRID) [PMID 29872149]; COL6A1 (BioGRID) [PMID 29872149]; COL6A2 (BioGRID) [PMID 29872149].
AGRN interacts with COPS2 (BioGRID) [PMID 29872149]; CREB5 (BioGRID) [PMID 29872149]; CRP (IntAct/BioGRID) [PMID 28514442, 33961781]; CTNNBL1 (BioGRID) [PMID 29872149]; CUL3 (BioGRID) [PMID 35563538]; CZIB (BioGRID) [PMID 29872149]; DAG1 (IntAct/BioGRID) [PMID 8205617, 30914516]; DBI (BioGRID) [PMID 29872149]; DDX5 (BioGRID) [PMID 29872149]; DISC1 (IntAct/BioGRID) [PMID 29961565]; DLG5 (BioGRID) [PMID 29872149]; DMD (BioGRID) [PMID 29872149]; DNAJB9 (BioGRID) [PMID 33961781]; DNAJC21 (BioGRID) [PMID 29872149]; DVL2 (BioGRID) [PMID 34299191]; EDN3 (BioGRID) [PMID 33961781]; EEF1A2 (BioGRID) [PMID 29872149]; EEF2 (BioGRID) [PMID 29872149]; EIF4A2 (BioGRID) [PMID 29872149]; EIF5 (BioGRID) [PMID 29872149]; ELSPBP1 (BioGRID) [PMID 33961781]; EMD (BioGRID) [PMID 29872149]; ENO1 (BioGRID) [PMID 29872149]; ENO3 (BioGRID) [PMID 29872149]; ESR1 (IntAct/BioGRID) [PMID 31527615].
AGRN interacts with ESR2 (BioGRID) [PMID 29509190]; EWSR1 (BioGRID) [PMID 29872149]; EZH2 (BioGRID) [PMID 36517590]; FBLN1 (BioGRID) [PMID 29872149]; FBLN5 (BioGRID) [PMID 33961781]; FBXO2 (BioGRID) [PMID 33961781]; FBXO6 (BioGRID) [PMID 32409323]; FGF4 (BioGRID) [PMID 33961781]; FHIP1B (IntAct) [PMID 34882091]; FHIP2A (IntAct) [PMID 34882091]; FHL1 (BioGRID) [PMID 29872149]; FLNB (BioGRID) [PMID 29872149]; FN1 (BioGRID) [PMID 29872149]; FSTL1 (BioGRID) [PMID 29872149]; GFI1B (IntAct/BioGRID) [PMID 16713569]; GLS (BioGRID) [PMID 29872149]; GNS (BioGRID) [PMID 29872149]; GRN (BioGRID) [PMID 29872149]; GTF2A1 (BioGRID) [PMID 29872149]; H2AC11 (BioGRID) [PMID 29872149]; H2AC13 (BioGRID) [PMID 29872149]; H2AC15 (BioGRID) [PMID 29872149]; H2AC16 (BioGRID) [PMID 29872149]; H2AC17 (BioGRID) [PMID 29872149]; H2BC1 (BioGRID) [PMID 29872149].
AGRN interacts with HADHA (BioGRID) [PMID 33961781]; HDGF (BioGRID) [PMID 29872149]; HDLBP (BioGRID) [PMID 29872149]; HMGA1 (BioGRID) [PMID 29872149]; HNRNPA1 (BioGRID) [PMID 29872149]; HNRNPAB (BioGRID) [PMID 29872149]; HNRNPK (BioGRID) [PMID 29872149]; HNRNPUL2 (BioGRID) [PMID 29872149]; HOXA1 (IntAct/BioGRID) [PMID 21653829]; HSP90AB1 (BioGRID) [PMID 29872149]; HSP90B1 (BioGRID) [PMID 29872149]; HSPA8 (BioGRID) [PMID 29872149]; HSPB1 (BioGRID) [PMID 29872149]; IGFL3 (BioGRID) [PMID 33961781]; IPO4 (BioGRID) [PMID 29872149]; IPO9 (BioGRID) [PMID 29872149]; IQGAP2 (BioGRID) [PMID 29872149]; IRS4 (BioGRID) [PMID 29872149]; KIF14 (BioGRID) [PMID 29872149]; KRT19 (BioGRID) [PMID 29872149]; KRT78 (BioGRID) [PMID 29872149]; LAIR2 (BioGRID) [PMID 33961781]; LDHA (BioGRID) [PMID 29872149]; LLCFC1 (BioGRID) [PMID 33961781]; LPIN1 (BioGRID) [PMID 29872149].
AGRN interacts with M6PR (BioGRID) [PMID 29872149]; MAGED1 (IntAct/BioGRID) [PMID 32296183]; MANEA (BioGRID) [PMID 33961781]; MAP1B (BioGRID) [PMID 29872149]; MAP1S (BioGRID) [PMID 29872149]; MAX (BioGRID) [PMID 33961781]; MOV10 (BioGRID) [PMID 22658674]; MT1G (BioGRID) [PMID 29872149]; MTHFD1 (BioGRID) [PMID 29872149]; MYBPC1 (BioGRID) [PMID 29872149]; MYC (BioGRID) [PMID 29467282]; MYH11 (BioGRID) [PMID 29872149]; MYH14 (BioGRID) [PMID 29872149]; MYH3 (BioGRID) [PMID 29872149]; MYH7 (BioGRID) [PMID 29872149]; MYH8 (BioGRID) [PMID 29872149]; MYL12B (BioGRID) [PMID 29872149]; MYL3 (BioGRID) [PMID 29872149]; MYOT (BioGRID) [PMID 29872149]; NAA15 (BioGRID) [PMID 29872149]; NCOR2 (BioGRID) [PMID 29872149]; NEIL2 (BioGRID) [PMID 29872149]; NF2 (IntAct) [PMID 28514442]; NID2 (BioGRID) [PMID 29872149, 33961781]; NIN (BioGRID) [PMID 28718761].
AGRN interacts with NPM1 (BioGRID) [PMID 29872149]; NR2C2 (BioGRID) [PMID 30463901]; NSFL1C (BioGRID) [PMID 29872149]; NT5C1B (BioGRID) [PMID 29872149]; NUDCD1 (IntAct) [PMID 29021621]; NUFIP2 (IntAct/BioGRID) [PMID 21653829]; NUP98 (BioGRID) [PMID 29872149]; NXF1 (BioGRID) [PMID 22658674]; OLFM3 (IntAct/BioGRID) [PMID 28514442]; OLFML3 (BioGRID) [PMID 29872149]; OS9 (IntAct/BioGRID) [PMID 28514442, 33961781]; OSER1 (BioGRID) [PMID 29872149]; PA2G4 (BioGRID) [PMID 29872149]; PABPC1 (BioGRID) [PMID 29872149]; PARP1 (BioGRID) [PMID 29872149]; PAXX (BioGRID) [PMID 29872149]; PC (BioGRID) [PMID 29872149]; PCNX3 (BioGRID) [PMID 29872149]; PCOLCE (BioGRID) [PMID 29872149]; PDGFRA (BioGRID) [PMID 33961781]; PDIA3 (IntAct/BioGRID) [PMID 17170699]; PDPK1 (IntAct/BioGRID) [PMID 31980649, 32707033]; PGAM1 (BioGRID) [PMID 29872149]; PGD (BioGRID) [PMID 29872149]; PGM1 (BioGRID) [PMID 29872149].
AGRN interacts with PGRMC1 (BioGRID) [PMID 29872149]; PHC2 (BioGRID) [PMID 29872149]; PI15 (BioGRID) [PMID 33961781]; PIP5K1A (BioGRID) [PMID 29872149]; PKM (BioGRID) [PMID 29872149]; PLTP (BioGRID) [PMID 29872149]; PNPLA6 (BioGRID) [PMID 29872149]; PPA2 (BioGRID) [PMID 29872149]; PPIA (BioGRID) [PMID 29872149]; PPP3R1 (BioGRID) [PMID 29872149]; PRKAR2A (BioGRID) [PMID 29872149]; PRPF8 (BioGRID) [PMID 29872149]; PRSS1 (BioGRID) [PMID 29872149]; PSMD4 (BioGRID) [PMID 29872149]; PTMA (BioGRID) [PMID 29872149]; PTMS (BioGRID) [PMID 29872149]; PYGM (BioGRID) [PMID 29872149]; PYHIN1 (IntAct/BioGRID) [PMID 25665578, 28077445]; QPCT (BioGRID) [PMID 29872149]; RABGAP1 (BioGRID) [PMID 29872149]; RANBP1 (BioGRID) [PMID 29872149]; RARA (BioGRID) [PMID 29872149]; RECQL5 (BioGRID) [PMID 29872149]; REST (BioGRID) [PMID 29872149]; RFC3 (BioGRID) [PMID 29872149].
AGRN interacts with RNF180 (BioGRID) [PMID 29872149]; RNF31 (BioGRID) [PMID 29872149]; RPL22 (BioGRID) [PMID 29872149]; RPN1 (BioGRID) [PMID 29872149]; RPS27L (BioGRID) [PMID 29872149]; RPS3 (BioGRID) [PMID 29872149]; RRAGA (BioGRID) [PMID 29872149]; S100A9 (BioGRID) [PMID 29872149]; SACM1L (BioGRID) [PMID 29872149]; SCGB1A1 (BioGRID) [PMID 29872149]; SCGB2A2 (BioGRID) [PMID 33961781]; SDF2L1 (BioGRID) [PMID 33961781]; SEC23A (BioGRID) [PMID 29872149]; SERPINB3 (BioGRID) [PMID 29872149]; SKI (BioGRID) [PMID 25670202]; SLC12A4 (BioGRID) [PMID 29872149]; SLC39A7 (BioGRID) [PMID 29872149]; SND1 (BioGRID) [PMID 29872149]; SNRNP200 (BioGRID) [PMID 29872149]; SNX14 (BioGRID) [PMID 29872149]; SPP1 (BioGRID) [PMID 29872149]; SPRR2G (BioGRID) [PMID 29872149]; SPTAN1 (BioGRID) [PMID 29872149]; SRP72 (BioGRID) [PMID 29872149]; STK4 (BioGRID) [PMID 29872149].
AGRN interacts with SUGP1 (BioGRID) [PMID 29872149]; SUPT16H (BioGRID) [PMID 29872149]; SYCP1 (BioGRID) [PMID 29872149]; SYNE1 (BioGRID) [PMID 29872149]; SYNE2 (BioGRID) [PMID 29872149]; SYT12 (BioGRID) [PMID 29872149]; TAF15 (BioGRID) [PMID 29872149]; TENM3 (BioGRID) [PMID 29872149]; TEPSIN (IntAct/BioGRID) [PMID 32296183]; TGOLN2 (BioGRID) [PMID 35696571]; THOC1 (BioGRID) [PMID 29872149]; TMSB4X (BioGRID) [PMID 29872149]; TNN (BioGRID) [PMID 29872149]; TNNI1 (BioGRID) [PMID 29872149]; TNNT1 (BioGRID) [PMID 29872149]; TNNT3 (BioGRID) [PMID 29872149]; TOP3B (BioGRID) [PMID 35748872]; TPM2 (BioGRID) [PMID 29872149]; TPM3 (BioGRID) [PMID 29872149]; TRIM11 (BioGRID) [PMID 29872149]; TRIM21 (BioGRID) [PMID 29872149]; TRIM67 (BioGRID) [PMID 36215168]; TRPC3 (BioGRID) [PMID 29872149]; TTN (BioGRID) [PMID 29872149]; TTYH2 (BioGRID) [PMID 29872149].
AGRN interacts with TUBA1B (BioGRID) [PMID 29872149]; TUBB (BioGRID) [PMID 29872149]; TUBG1 (BioGRID) [PMID 23443559]; UBC (BioGRID) [PMID 28190767]; UBE2NL (BioGRID) [PMID 29872149]; USP24 (BioGRID) [PMID 29872149]; VCP (BioGRID) [PMID 29872149]; VIM (BioGRID) [PMID 29872149]; VIRMA (BioGRID) [PMID 29507755]; VPS13D (BioGRID) [PMID 29872149]; WDR76 (BioGRID) [PMID 31353912]; YWHAE (BioGRID) [PMID 29872149]; ZBTB7B (BioGRID) [PMID 29872149]; ZC3H15 (BioGRID) [PMID 29872149]; ZCCHC8 (BioGRID) [PMID 29872149]; ZFP41 (IntAct/BioGRID) [PMID 26186194, 28514442]; ZMIZ1 (BioGRID) [PMID 29872149]; ZNF394 (BioGRID) [PMID 29872149]; ZRANB2 (BioGRID) [PMID 29872149]; ZWINT (BioGRID) [PMID 29872149].